Organism: Homo sapiens
Source: ChEA3 tissue library, brain
Content: genes co-expressed with the factor in samples of this tissue

Co-expressed genes (300):
CLGN, LA16C-13E4.3, DIPK2A, XXBAC-B33L19.15, WDR95P, RPSAP65, OR51A5P, LGI1, CTD-2537I9.19, PPP1R11P1, OR10A4, PABPC1P9, ARL13A, RFPL3S, DLGAP5, PIP4K2A, CATSPERG, EIF2A, ORC5, CAPN11, LYARP1, NIPBL, ABRA, IQCF1, CTA-298G8.2,
RAB2B, RP11-736I10.2, RP11-301G19.2, SEPHS1P7, POU5F1P4, NPAT, RAB28P3, TAB3P1, ZNF541, RP11-367O10.1, RP11-554D14.3, FTCD, POTEC, ARL5AP3, ANKAR, RP11-644F5.15, H2BW1, DPYSL2, WASHC3, SLC22A12, MAB21L4, WFDC11, SMARCE1P1, CTD-2349B8.1, TIGIT,
MGAT4EP, RP5-1163L11.2, MLH3, MRPL48P1, AL023806.1, NMBR, RP11-688H10.1, ZMYM2, FAM25BP, RP11-114F3.5, GTF2IP5, ATF2, KCNE4, CASP14, AC073264.6, PSMD10, TBC1D32, FAM185BP, SLFN12L, BNIP2, CATSPERB, PTPN12, AGAP10P, DNAH10, SLC30A2,
RNF138, LRP2BP, AKR1B15, KRABD1, ABI1, SKIC3, STAR, RBIS, PATE4, CKAP5, BEST4, MLLT11, HEATR5B, RP1-76C18.1, ZNF518A, WDR19, LDHAL6CP, C4BPB, CEACAM1, ARHGAP15, PHACTR1, EPPIN, GCNT1P2, SLC35A1, VDAC3,
AC139143.2, SNCAIP, RP11-429P3.2, PTPRO, RP11-462B18.1, RP11-534L6.3, RP11-606M12.1, TIGD1, AC007906.1, MYO1G, CSNK1A1, CMTR2, RP11-453N18.1, SS18, GPRASP3, PTPN7, PCMTD1, MC4R, C10orf71, EEF1A1P6, APOL4, PEX11A, TECRL, TPH2, GOLGA4,
TP53BP1, RFX3, MTCO3P21, MRPL42, ASTN2, RP11-749H20.3, SOS1, C4orf17, WDR89, GABRA3, EYA3, BTF3P14, TASP1, GNE, H3-3B, SOX9, FER1L5, POGZ, MORF4L2, HDAC9, RAMACL, GTF2IP7, FAM234B, ALDH3B2, NBPF26,
ZNF225, LILRB4, TUBA1A, RP11-453E17.3, CLUHP3, AC109486.1, RP11-384K6.6, LDHBP2, CTB-158E9.2, SFTPB, RP11-139K1.2, PTPN3, AC079781.7, RDH16, PINLYP, RP11-834C11.12, PCDHGA1, RP11-615J4.4, AMD1P4, NUDT3, ZC3H11D, ZNF716, GNA14, ROBO2, RP11-421E17.4,
CDRT4, DDX5, ADH4, ZNF292, PUS7L, FAM13A, TEX9, STMN1, SLC14A2, ZNF670-ZNF695, ANKRD36BP2, SF3B1, RP5-1021I20.4, ZNF621, ZFAT, CTCFL, FYB2, RP11-307A17.2, AC008072.1, LRRC37A2, NIBAN3, NCMAP, KLRC1, PTPRG, FBXO24,
KANSL1L, SLC5A1, MAP1B, ARPC4-TTLL3, ESD, ANKLE1, VN1R76P, BMAL1, RP11-761B3.1, INO80D, PCID2, PIAS1, RPS4XP5, NAIP, RP4-673D20.5, ZNF90P1, DDX3X, AP002962.1, TOPORS, C1orf56, OMP, GOLGA8UP, VPS8, TSPAN19, SPDYE8,
ZC2HC1A, EIF4E, EPS15P1, ECEL1P2, MTAP, FAM30B, AAAS, NDUFB1P1, AGO4, CLUHP5, VTA1, SLC35F1, CECR7, ANKRD30A, IKZF2, CCDC14, EEF1A1P13, CLK1, RP11-572P18.1, LIX1, PTGR3, RAP2C, HTN1, UGT2A1, ZNF148,
RP11-515E23.1, THUMPD1, UBE2G1, NAE1, NIPAL1, BNIP3L, SLC17A6, PRDM7, MUC15, CHURC1-FNTB, SMIM14, ORC3, GADL1, ATP10B, EHBP1, DYNLRB2, RARS1, OGT, ZNF410, PDZD9, RP1-272E8.1, MAGIX, NAV3, LHX2, ALPK1,
SIN3A, KLF7, ZSCAN30, SREK1, NXNL2, BMS1P2, BZW1, CTD-2540L5.9, CLEC1A, ABCA9, JMY, DZIP3, BRD10, BUB3P1, ARNT, PARP15, SHISA9, PTEN, SKINT1L, LRRC49, RP11-59D5__B.3, NAA25, PIGY, UGT1A1, ZFP92

Transcription factor: ZSCAN26 (zinc finger and SCAN domain containing 26)
